Organism: Xenopus tropicalis
Source: Alliance of Genome Resources disease annotations
Evidence codes: IEA electronic annotation

Associated genes (1):
- uchl1 (ubiquitin C-terminal hydrolase L1): implicated via orthology, IEA based on UCHL1 (Hsa)

Disease: hereditary spastic paraplegia 79A
A hereditary spastic paraplegia characterized by slowly progressive cerebellar or sensory ataxia and spasticity of the lower limbs that has material basis in heterozygous mutation in the UCHL1 gene on chromosome 4p13.
Identifier: DOID:0070455
Synonyms: autosomal dominant spastic paraplegia 79A; autosomal dominant spastic paraplegia 79A, with ataxia; SPG79A
Parent terms: is a autosomal dominant disease; is a hereditary spastic paraplegia
